tRNA aminoacylation
Homo sapiens, miEAA, miRPathDB GO Biological process mature

microRNAs (6):
hsa-let-7b-5p, hsa-miR-484, hsa-miR-16-5p, hsa-miR-331-3p, hsa-miR-193b-3p, hsa-miR-155-5p
